# interferon receptor activity

Organism: Sus scrofa
Source: Gene Ontology annotations
Aspect: molecular function
Evidence codes: IEA electronic annotation

Combining with an interferon and transmitting the signal from one side of the membrane to the other to initiate a change in cell activity.

Genes annotated directly (1):
- IFNAR1 (interferon alpha and beta receptor subunit 1): enables, IEA

Further genes annotated to more specific terms (3):
- IFNGR1 (interferon gamma receptor 1)
- IFNGR2 (interferon gamma receptor 2)
- IFNAR2 (interferon alpha and beta receptor subunit 2)

Identifier: GO:0004904
Synonyms: IFN receptor activity
Parent terms: is a cytokine receptor activity
Child terms with annotated genes: type I interferon receptor activity (2); type II interferon receptor activity (2)
